# inositol-1,3,4,6-tetrakisphosphate 5-kinase activity

Organism: Mus musculus
Source: Gene Ontology annotations
Aspect: molecular function
Evidence codes: IEA electronic annotation; ISO sequence orthology; ISS sequence or structural similarity

Catalysis of the reaction: 1D-myo-inositol 1,3,4,6-tetrakisphosphate + ATP = 1D-myo-inositol 1,3,4,5,6-pentakisphosphate + ADP + H+.

Genes annotated directly (1):
- Ipmk (inositol polyphosphate multikinase): enables, ISS; ISO; IEA

Identifier: GO:0047326
Synonyms: inositol 1,3,4,6-tetrakisphosphate 5-kinase activity
Parent terms: is a inositol tetrakisphosphate kinase activity
